# monoatomic ion transmembrane transport

Organism: Escherichia coli K-12
Source: Gene Ontology annotations
Aspect: biological process
Evidence codes: EXP inferred from experiment; IBA biological aspect of ancestor; IDA direct assay; IEA electronic annotation; TAS traceable author statement

A process in which a monoatomic ion is transported across a membrane. Monatomic ions (also called simple ions) are ions consisting of exactly one atom.

Genes annotated directly (5):
- mscS (small conductance mechanosensitive channel MscS): involved in, IDA PMID:12551944
- tolC (outer membrane channel TolC): involved in, IDA PMID:15465872
- btuB (cobalamin outer membrane transporter): acts upstream of, IDA PMID:15465872
- ompF (outer membrane porin F): involved in, IDA PMID:15465872; TAS PMID:2580220; IDA PMID:2580824; IEA
- mscL (large conductance mechanosensitive channel): acts upstream of or within, EXP PMID:7511799; IDA PMID:7543101; IDA PMID:8890153 | involved in, IEA; IBA

Genes annotated directly: involved in, IEA (14):
ybdG, ynaI, tcyJ, mscM, ompC, glnH, phoE, artI, ompA, artJ, ompN, mscK, yddL, ybiO

Complexes and other annotated entities (1):
- Uncharacterized yncD-DHBS outer membrane transporter complex: involved in, IEA

Further genes annotated to more specific terms (151):
adeP, afuC, atpA, atpB, atpD, atpE, atpF, atpG, atpH, bcr, ccmA, ccmB, ccmC, ccmD, ccmE, chaA, clcA, clcB, codB, copA, corA, crcB, cusA, cusB, cusC,
cusF, cvrA, cydC, cydD, cyoA, cyoB, cyoC, cyoD, cysZ, dgoT, dppA, dppB, dppC, dppD, dppF, dtpA, dtpB, dtpC, dtpD, feoB, fhuB, fhuC, fhuD, fhuE, fhuF,
fieF, fruA, frvB, frwC, garP, glcA, gltP, gntP, gudP, hycC, hycE, hycG, hyfB, hyfD, hyfG, hyfI, kch, kdgT, kdpA, kdpB, kdpC, kdpF, kefB, kefC, kgtP,
kup, lacY, lldP, mdfA, mdtM, melB, mgtA, mngA, mntH, mntP, motA, motB, mppA, ndh, nhaA, nhaB, nikA, nikB, nikC, nikD, nikE, nuoA, nuoB, nuoC, nuoE,
nuoF, nuoG, nuoH, nuoJ, nuoK, nuoL, nuoM, nuoN, panF, pitA, plaP, pntA, pntB, proP, puuP, rcnA, sapD, satP, setA, setB, setC, tdcC, tehA, tisB, trkA,
trkG, trkH, yaaJ, ybaL, ybhF, ybhL, ybhR, ybhS, ybjL, yccA, ydfJ, yebZ, yfbS, yfeO, yidE, yjbB, yjcE, yneE, yrbG, zitB, zntA, zntB, znuA, znuB, znuC,
zupT

Identifier: GO:0034220
Synonyms: ion membrane transport; transmembrane ion transport
Parent terms: is a monoatomic ion transport; is a transmembrane transport
Child terms with annotated genes: monoatomic cation transmembrane transport (144); monoatomic anion transmembrane transport (8)
